Organism: Drosophila melanogaster
Source: FlyEnrichr library GO Biological Process 2018
Set type: genes annotated to a Gene Ontology biological process

Genes (15):
- rad50 (rad50)
- nbs (nbs)
- ver (verrocchio)
- tefu (telomere fusion)
- Snm1 (Snm1)
- HipHop (HP1-HOAP-interacting protein)
- ms(3)K81 (male sterile (3) K81)
- ddbt (deadbeat)
- Sse (Separase)
- HP6 (Heterochromatin protein 6)
- moi (modigliani)
- tea (telomere ends associated)
- woc (without children)
- cav (caravaggio)
- mre11 (meiotic recombination 11)

Set: telomere capping (GO:0016233)
